connective tissue development (GO:0061448)
Rattus norvegicus, miEAA, GO Annotations indirect mature

microRNAs (4):
- rno-miR-26b-5p
- rno-miR-30c-5p
- rno-miR-133a-3p
- rno-miR-133b-3p
